# combined oxidative phosphorylation deficiency 40

Organism: Xenopus laevis
Source: Alliance of Genome Resources disease annotations
Evidence codes: IEA electronic annotation

A combined oxidative phosphorylation deficiency that has material basis in homozygous or compound heterozygous mutation in the QRSL1 gene on chromosome 6q21.

Associated genes (1):
- qrsl1.L (QRSL1, glutaminyl-tRNA amidotransferase subunit A L homeolog): implicated via orthology, IEA based on QRSL1 (Hsa)

Identifier: DOID:0112117
Synonyms: COXPD40; QRSL1-related COXPD; QRSL1-RELATED DISORDER
Parent terms: is a autosomal recessive disease; is a combined oxidative phosphorylation deficiency
